GO term: organelle envelope
Species: Drosophila melanogaster
Database: Gene Ontology annotations
Description: A double membrane structure enclosing an organelle, including two lipid bilayers and the region between them. In some cases, an organelle envelope may have more than two membranes.
Identifier: GO:0031967
Parent terms: is a cellular anatomical structure; part of membrane-bounded organelle; part of intracellular organelle
Child terms with annotated genes: nuclear envelope (170); mitochondrial envelope (518); organelle inner membrane (375); organelle outer membrane (104); organelle envelope lumen (54); spindle envelope (6)
Aspect: cellular component
Further genes annotated only to more specific terms: 686
Evidence codes: IEA electronic annotation

Genes annotated directly (2):
- ND-24 (NADH dehydrogenase (ubiquinone) 24 kDa subunit): located in, IEA
- ND-24L (NADH dehydrogenase (ubiquinone) 24 kDa subunit-like): located in, IEA
